Organism: Rattus norvegicus
Source: miEAA, GO Annotations indirect mature

microRNAs (2):
- rno-miR-21-5p
- rno-miR-290

microRNA set: regulation of Rac protein signal transduction (GO:0035020)
